293 min post first-cleavage Ce
Caenorhabditis elegans, WormBase development annotations

The time period encompassing the 293rd minute post first cleavage at 20 Centigrade with respect to Sulston's lineage tree.

Identifier: WBls:0000404
Parent terms: is a occurrent; is a C. elegans life stage occurring during enclosing embryo; part of enclosing embryo Ce

Genes expressed at this stage: WBPaper00040986 (72):
alr-1 ama-1 attf-4 B0310.2 C25D7.10 C50F7.5 cdc-5L ceh-16 ceh-21 ceh-32 ceh-36 ceh-41 ceh-43 cep-1 cnd-1 dhhc-10 die-1 dpy-31 dsl-1 eef-1A.1 egl-27 egl-5 elt-1 elt-6 eor-1
F16B12.6 F21D5.9 fkh-4 gadr-1 ges-1 glp-1 lin-11 lin-26 lin-32 lin-39 lsy-27 mab-5 madf-10 mir-57 mnm-2 moe-3 myrf-2 nfyb-1 nhr-171 nhr-23 nhr-25 nhr-49 nhr-68 nhr-69 pal-1
pbrm-1 pgp-3 pha-4 pros-1 R144.3 rad-54.L2 rbm-26 saeg-2 sdz-28 sma-9 sup-37 swsn-7 T22C8.3 tbx-11 tbx-8 tbx-9 tlp-1 tps-2 ttx-3 unc-130 vab-7 zip-8
